microRNA: mmu-miR-3112-3p
Species: Mus musculus
Database: DIANA-TarBase v9

Targets supported by HITS-CLIP (2):
Zfp800, Wnk1
